Gene list: Bone Marrow Toxicity
Species: Homo sapiens
Database: Harmonizome dataset DisGeNET Gene-Disease Associations
Link: https://www.disgenet.org/browser/0/1/0/C0948168
Set type: disease
Association: gene-disease associations curated from genetic association studies
Measurement: genetic association by data aggregation from genome-wide association and other genetic association studies

Genes (13):
PRX, GPT, IMPDH1, NQO1, MT1E, MPO, TPMT, IMPDH2, CD22, TYMS, GGH, CD34, ABCC2
